# medial rectus

Organism: Danio rerio
Source: ZFIN single-gene phenotypes, by affected structure or process
Aspect: zebrafish anatomy

Extraocular muscle that runs parallel to the long axis of the fish and inserts on the anterior side of the eye at the sclera-corneal (SC) junction.  The medial rectus lies in the same anatomical plane as the lateral rectus.  The medial rectus is innervated by the oculomotor nerve.

Genes whose perturbation gives this phenotype (6):
- six1b (SIX homeobox 1b): (aplastic) WT + MO1-six1b ZDB-PUB-090505-16; (aplastic) twu3Tg + MO1-six1b ZDB-PUB-090505-16
- thraa (thyroid hormone receptor alpha a): (morphology) WT + MO2-thraa ZDB-PUB-121205-29; (decreased amount) WT + MO2-thraa ZDB-PUB-121205-29
- aldh1a2 (aldehyde dehydrogenase 1 family, member A2): (myofibril disorganized) WT + MO1-aldh1a2 + MO4-tp53 ZDB-PUB-111130-16
- hspb1 (heat shock protein family B (small) member 1): (decreased thickness) WT + MO1-hspb1 ZDB-PUB-130124-16
- pax3a (paired box 3a): (aplastic) WT + MO2-pax3a ZDB-PUB-090505-16
- pitx2 (paired-like homeodomain 2): (increased thickness) WT + MO6-pitx2 ZDB-PUB-111130-16; (myofibril disorganized) WT + MO6-pitx2 ZDB-PUB-111130-16

Identifier: ZFA:0000301
Synonyms: medial recti
Parent terms: is a muscle; part of extraocular musculature
